Gene set: alk
Species: Homo sapiens
Database: Harmonizome dataset GeneRIF Biological Term Annotations
Description: anaplastic lymphoma receptor tyrosine kinase. This gene encodes a receptor tyrosine kinase, which belongs to the insulin receptor superfamily. This protein comprises an extracellular domain, an hydrophobic stretch corresponding to a single pass transmembrane region, and an intracellular kinase domain. It plays an important role in the development of the brain and exerts its effects on specific neurons in the nervous system. This gene has been found to be rearranged, mutated, or amplified in a series of tumours including anaplastic large cell lymphomas, neuroblastoma, and non-small cell lung cancer. The chromosomal rearrangements are the most common genetic alterations in this gene, which result in creation of multiple fusion genes in tumourigenesis, including ALK (chromosome 2)/EML4 (chromosome 2), ALK/RANBP2 (chromosome 2), ALK/ATIC (chromosome 2), ALK/TFG (chromosome 3), ALK/NPM1 (chromosome 5), ALK/SQSTM1 (chromosome 5), ALK/KIF5B (chromosome 10), ALK/CLTC (chromosome 17), ALK/TPM4 (chromosome 19), and ALK/MSN (chromosome X).[provided by RefSeq, Jan 2011] (NCBI Entrez Gene Database, 238)
Set type: biological term
Association: gene-biological term associations from literature-supported statements describing functions of genes
Measurement: association by literature curation

Genes (73):
- AKT1 (AKT serine/threonine kinase 1)
- ALK (ALK receptor tyrosine kinase)
- ATIC (5-aminoimidazole-4-carboxamide ribonucleotide formyltransferase/IMP cyclohydrolase)
- BCL2L11 (BCL2 like 11)
- BCL6 (BCL6 transcription repressor)
- BIRC5 (baculoviral IAP repeat containing 5)
- CASP3 (caspase 3)
- CD99 (CD99 molecule (Xg blood group))
- CEBPB (CCAAT enhancer binding protein beta)
- CFLAR (CASP8 and FADD like apoptosis regulator)
- CXCL8 (C-X-C motif chemokine ligand 8)
- EGFR (epidermal growth factor receptor)
- ELAVL1 (ELAV like RNA binding protein 1)
- EML4 (EMAP like 4)
- F2RL1 (F2R like trypsin receptor 1)
- FAS (Fas cell surface death receptor)
- FGFR3 (fibroblast growth factor receptor 3)
- FHIT (fragile histidine triad diadenosine triphosphatase)
- FLOT1 (flotillin 1)
- FOXO1 (forkhead box O1)
- HMGB1 (high mobility group box 1)
- HRAS (HRas proto-oncogene, GTPase)
- IGF1R (insulin like growth factor 1 receptor)
- IL9 (interleukin 9)
- JAK3 (Janus kinase 3)
- JUNB (JunB proto-oncogene, AP-1 transcription factor subunit)
- KRAS (KRas proto-oncogene, GTPase)
- LRRC7 (leucine rich repeat containing 7)
- LYN (LYN proto-oncogene, Src family tyrosine kinase)
- MAPK1 (mitogen-activated protein kinase 1)
- MAPK8 (mitogen-activated protein kinase 8)
- MDK (midkine)
- MDM2 (MDM2 proto-oncogene)
- MET (MET proto-oncogene, receptor tyrosine kinase)
- MMP9 (matrix metallopeptidase 9)
- MTOR (mechanistic target of rapamycin kinase)
- MYCN (MYCN proto-oncogene, bHLH transcription factor)
- MYH9 (myosin heavy chain 9)
- NBAS (NBAS subunit of NRZ tethering complex)
- NFKB1 (nuclear factor kappa B subunit 1)
- NPM1 (nucleophosmin 1)
- NR0B2 (nuclear receptor subfamily 0 group B member 2)
- PAG1 (phosphoprotein membrane anchor with glycosphingolipid microdomains 1)
- PAX3 (paired box 3)
- PAX7 (paired box 7)
- PHOX2B (paired like homeobox 2B)
- PIK3CA (phosphatidylinositol-4,5-bisphosphate 3-kinase catalytic subunit alpha)
- PPFIBP1 (PPFIB scaffold protein 1)
- PTN (pleiotrophin)
- PTPN1 (protein tyrosine phosphatase non-receptor type 1)
- PTPN3 (protein tyrosine phosphatase non-receptor type 3)
- PTPRD (protein tyrosine phosphatase receptor type D)
- PTPRZ1 (protein tyrosine phosphatase receptor type Z1)
- RANBP2 (RAN binding protein 2)
- RAP1GDS1 (Rap1 GTPase-GDP dissociation stimulator 1)
- RAPGEF1 (Rap guanine nucleotide exchange factor 1)
- RET (ret proto-oncogene)
- ROS1 (ROS proto-oncogene 1, receptor tyrosine kinase)
- SEMA3A (semaphorin 3A)
- SHC3 (SHC adaptor protein 3)
- SHF (Src homology 2 domain containing F)
- STAT3 (signal transducer and activator of transcription 3)
- STAT5A (signal transducer and activator of transcription 5A)
- STIP1 (stress induced phosphoprotein 1)
- TENM4 (teneurin transmembrane protein 4)
- TGFB1 (transforming growth factor beta 1)
- TMEFF1 (transmembrane protein with EGF like and two follistatin like domains 1)
- TMEM132D (transmembrane protein 132D)
- TNF (tumor necrosis factor)
- TNFRSF8 (TNF receptor superfamily member 8)
- TP53 (tumor protein p53)
- VASP (vasodilator stimulated phosphoprotein)
- VCL (vinculin)
